Set: PBMC-L3-CD8+ Effector Memory T 2
Species: Homo sapiens
Database: Enrichr library Azimuth 2023
Set type: marker genes of a cell type
Resource: https://azimuth.hubmapconsortium.org/

Genes (9):
CCL5, CD160, CD8B, CMC1, CST7, GZMH, KLRD1, KLRG1, TIGIT
